Gene set: BL1027 (INTS9)
Species: Homo sapiens
Database: Harmonizome dataset NURSA Protein Complexes
Set type: protein complex
Association: protein-protein complex associations by identification of protein in complex recovered using IP-MS
Measurement: protein complex by immuno-precipitation followed by mass spectrometry

Genes (194):
RIF1, TTC7B, IARS1, RPS26, MARK2, RPL13, RPL27A, H1-3, GTF3C5, ACTL6A, DUS3L, MTA1, COPZ1, HSPA8, H2BC10, EEF1A2, CAPZB, RSL1D1, SNRPE, PTBP1, NUMA1, STRN, HSPA1B, EBNA1BP2, TMPO,
RPL10, TUBA1B, KPNB1, EIF4A2, GATAD2A, PRPF19, RUVBL1, TUBB3, B3GLCT, PYCR2, RPL10A, MYL6, TOP1, NDRG1, TUBB4B, GTF3C2, VIM, WNK3, PYCR1, ILF3, MARK3, TUBB, MBD3, RRM2, RPS9,
RANBP2, RPL7, DYNC1H1, HSPA9, RPL7A, MOB1A, HSP90AB1, MVP, RPL8, TRIM28, RPS4Y1, TAF11, NOP56, RPS4X, PPP2R1A, RPS6, EIF6, RPS12, RARS1, POLD1, AKAP8, RPLP0, HDAC1, RPL15, BRAT1,
GPHN, RPL14, RBM39, DDX5, DHX9, GTF2I, RPS25, DYNLL1, CD2AP, GTF3C4, CLASP1, RPS23, RPL23, KHDRBS1, RPL22, RPL4, THOP1, RPL31, RPL3, RPLP2, NPM1, RNF41, RPS11, SMARCC1, RFC2,
TUBA3E, RPS7, GATAD2B, PCBP2, RAVER1, TNPO2, BICD2, KIF18A, DDX17, RPLP1, PARP1, TOP2A, HSPA1L, KIFBP, MTA2, RPS8, NUDT5, LMNA, PRDX1, IQGAP1, RPL18, RPS18, HSPA5, GTF3C1, CCAR2,
MYH9, CHD3, CLASP2, PCBP1, MATR3, HNRNPR, INTS9, HNRNPK, MAP7, H2AC8, DDX21, RPL27, NUP153, PPP2CA, CAPZA1, HNRNPU, EEF1A1, MTCL2, U2AF1, NUCLEOLIN, KIF23, RMC1, RPL13A, RPL24, RPS14,
RPS20, RPL23A, DDX50, GTF3C3, RPL37A, SNRNP200, RPS2, RPS15A, DDX3X, EXOSC10, PBRM1, RPS19, RPS13, RBMXL1, CTTNBP2NL, MON1B, ETV6, MKI67, TOP2B, RPS27A, RPL19, EXOSC9, RPS28, RPL21, SUB1,
RPS16, BICD1, RPL11, HSPA6, SRP14, EPRS1, HSPB1, DDB1, RPL35, DYNLL2, MYBBP1A, GSTA2, MTCL1, HSP90AA1, MARK1, MAGED2, ACTB, HNRNPM, PPIB
